Childhood Pilomyxoid Astrocytoma
Homo sapiens, DisGeNET, all sources

UMLS: C3899646
Class: Neoplastic Process

Score below 0.1, mostly text-mined (10):
- BRAF (B-Raf proto-oncogene, serine/threonine kinase)
- IGF2BP3 (insulin like growth factor 2 mRNA binding protein 3)
- ATRX (ATRX chromatin remodeler)
- BCR (BCR activator of RhoGEF and GTPase)
- COL1A1 (collagen type I alpha 1 chain)
- COL2A1 (collagen type II alpha 1 chain)
- PTPN11 (protein tyrosine phosphatase non-receptor type 11)
- TP53 (tumor protein p53)
- KIAA1549 (KIAA1549)
- DACT2 (dishevelled binding antagonist of beta catenin 2)
